Gene list: Duchenne muscular dystrophy(DOID:11723)
Species: Caenorhabditis elegans
Database: WormEnrichr library Human Diseases from WormBase 2018
Set type: genes linked to a human disease

Genes (12):
egl-19, stn-1, elp-1, dyb-1, clp-1, dys-1, ctn-1, snf-6, slo-1, stn-2, chn-1, dyc-1
